# familial hemiplegic migraine 2

Organism: Homo sapiens
Source: Rat Genome Database disease ontology annotations
Evidence codes: EXP inferred from experiment; IAGP association of genotype and phenotype; ISS sequence or structural similarity

A familial hemiplegic migraine that has material basis in heterozygous mutation in ATP1A2 on 1q23.2.

Genes annotated directly (1):
- ATP1A2 (ATPase Na+/K+ transporting subunit alpha 2): EXP from CTD PMID:23954377; IAGP from ClinVar; IAGP from OMIM; 16 more

Identifier: DOID:0111182
Synonyms: Familial Hemiplegic Migraine, Type 2; FHM2; MHP2
Parent terms: is a familial hemiplegic migraine
